Organism: Homo sapiens
Source: miEAA, GO Annotations indirect mature

microRNAs (290):
hsa-let-7a-3p, hsa-let-7a-5p, hsa-let-7b-3p, hsa-let-7b-5p, hsa-let-7c-5p, hsa-let-7d-5p, hsa-let-7e-5p, hsa-let-7f-1-3p, hsa-let-7f-5p, hsa-let-7g-5p, hsa-let-7i-5p, hsa-miR-1-3p, hsa-miR-101-3p, hsa-miR-103a-3p, hsa-miR-1183, hsa-miR-1225-3p, hsa-miR-1226-3p, hsa-miR-1233-3p, hsa-miR-1238-3p, hsa-miR-124-3p, hsa-miR-1249-5p, hsa-miR-1255a, hsa-miR-1255b-5p, hsa-miR-1273h-5p, hsa-miR-128-3p,
hsa-miR-1287-5p, hsa-miR-132-3p, hsa-miR-136-3p, hsa-miR-142-3p, hsa-miR-144-5p, hsa-miR-145-5p, hsa-miR-147a, hsa-miR-148b-3p, hsa-miR-149-3p, hsa-miR-155-5p, hsa-miR-16-5p, hsa-miR-17-3p, hsa-miR-181a-5p, hsa-miR-181b-5p, hsa-miR-181c-5p, hsa-miR-181d-5p, hsa-miR-1827, hsa-miR-183-3p, hsa-miR-186-3p, hsa-miR-18a-5p, hsa-miR-18b-5p, hsa-miR-1911-3p, hsa-miR-1915-5p, hsa-miR-192-5p, hsa-miR-193b-3p,
hsa-miR-196a-5p, hsa-miR-197-3p, hsa-miR-199a-3p, hsa-miR-199a-5p, hsa-miR-199b-3p, hsa-miR-199b-5p, hsa-miR-19a-5p, hsa-miR-19b-1-5p, hsa-miR-19b-2-5p, hsa-miR-202-3p, hsa-miR-203b-5p, hsa-miR-204-5p, hsa-miR-2052, hsa-miR-206, hsa-miR-21-5p, hsa-miR-2113, hsa-miR-215-5p, hsa-miR-218-5p, hsa-miR-219a-2-3p, hsa-miR-219b-3p, hsa-miR-223-5p, hsa-miR-2276-5p, hsa-miR-24-3p, hsa-miR-26a-1-3p, hsa-miR-26a-2-3p,
hsa-miR-26b-5p, hsa-miR-297, hsa-miR-300, hsa-miR-302f, hsa-miR-3074-5p, hsa-miR-30a-5p, hsa-miR-30b-3p, hsa-miR-30c-1-3p, hsa-miR-30c-2-3p, hsa-miR-30c-5p, hsa-miR-31-5p, hsa-miR-3122, hsa-miR-3125, hsa-miR-3136-3p, hsa-miR-3140-3p, hsa-miR-3173-3p, hsa-miR-3185, hsa-miR-32-5p, hsa-miR-320a-3p, hsa-miR-324-5p, hsa-miR-331-3p, hsa-miR-338-3p, hsa-miR-34a-5p, hsa-miR-34c-5p, hsa-miR-3614-5p,
hsa-miR-3615, hsa-miR-363-3p, hsa-miR-3646, hsa-miR-3652, hsa-miR-3661, hsa-miR-3662, hsa-miR-3664-3p, hsa-miR-3682-3p, hsa-miR-3688-5p, hsa-miR-3689a-3p, hsa-miR-3689b-3p, hsa-miR-3689c, hsa-miR-3691-3p, hsa-miR-376a-5p, hsa-miR-376c-3p, hsa-miR-381-3p, hsa-miR-383-3p, hsa-miR-3909, hsa-miR-3913-3p, hsa-miR-3913-5p, hsa-miR-3916, hsa-miR-3925-3p, hsa-miR-3929, hsa-miR-3941, hsa-miR-3973,
hsa-miR-412-3p, hsa-miR-4258, hsa-miR-4262, hsa-miR-4266, hsa-miR-4284, hsa-miR-4289, hsa-miR-4307, hsa-miR-4313, hsa-miR-4421, hsa-miR-4423-3p, hsa-miR-4430, hsa-miR-4433a-3p, hsa-miR-4446-5p, hsa-miR-4452, hsa-miR-4455, hsa-miR-4457, hsa-miR-4458, hsa-miR-4469, hsa-miR-4477a, hsa-miR-4478, hsa-miR-448, hsa-miR-4496, hsa-miR-449a, hsa-miR-449b-5p, hsa-miR-4500,
hsa-miR-4505, hsa-miR-450a-1-3p, hsa-miR-452-3p, hsa-miR-455-3p, hsa-miR-4643, hsa-miR-4649-3p, hsa-miR-4652-3p, hsa-miR-466, hsa-miR-4666a-3p, hsa-miR-4668-5p, hsa-miR-4672, hsa-miR-4691-5p, hsa-miR-4695-5p, hsa-miR-4714-3p, hsa-miR-4716-3p, hsa-miR-4722-5p, hsa-miR-4723-5p, hsa-miR-4728-5p, hsa-miR-4729, hsa-miR-4733-3p, hsa-miR-4735-3p, hsa-miR-4757-5p, hsa-miR-4768-3p, hsa-miR-4768-5p, hsa-miR-4773,
hsa-miR-4779, hsa-miR-4789-3p, hsa-miR-484, hsa-miR-485-5p, hsa-miR-486-3p, hsa-miR-486-5p, hsa-miR-488-3p, hsa-miR-489-3p, hsa-miR-5010-3p, hsa-miR-505-3p, hsa-miR-510-5p, hsa-miR-511-3p, hsa-miR-512-5p, hsa-miR-514a-3p, hsa-miR-514b-3p, hsa-miR-5195-3p, hsa-miR-520d-5p, hsa-miR-520g-3p, hsa-miR-520h, hsa-miR-524-5p, hsa-miR-543, hsa-miR-548as-3p, hsa-miR-548c-3p, hsa-miR-548g-3p, hsa-miR-556-3p,
hsa-miR-5582-5p, hsa-miR-561-3p, hsa-miR-567, hsa-miR-5689, hsa-miR-5690, hsa-miR-5693, hsa-miR-5698, hsa-miR-5699-3p, hsa-miR-574-5p, hsa-miR-5787, hsa-miR-583, hsa-miR-593-3p, hsa-miR-605-3p, hsa-miR-6089, hsa-miR-631, hsa-miR-642a-5p, hsa-miR-647, hsa-miR-6499-3p, hsa-miR-6513-5p, hsa-miR-6515-3p, hsa-miR-664a-3p, hsa-miR-665, hsa-miR-670-3p, hsa-miR-6717-5p, hsa-miR-6718-5p,
hsa-miR-6744-3p, hsa-miR-6744-5p, hsa-miR-6748-3p, hsa-miR-6749-3p, hsa-miR-6753-3p, hsa-miR-6753-5p, hsa-miR-6754-3p, hsa-miR-6758-5p, hsa-miR-6779-5p, hsa-miR-6780a-5p, hsa-miR-6785-5p, hsa-miR-6788-5p, hsa-miR-6792-3p, hsa-miR-6793-3p, hsa-miR-6794-5p, hsa-miR-6797-5p, hsa-miR-6799-5p, hsa-miR-6801-5p, hsa-miR-6807-5p, hsa-miR-6808-5p, hsa-miR-6817-3p, hsa-miR-6818-3p, hsa-miR-6818-5p, hsa-miR-6825-5p, hsa-miR-6833-3p,
hsa-miR-6837-3p, hsa-miR-6840-3p, hsa-miR-6842-3p, hsa-miR-6845-3p, hsa-miR-6852-3p, hsa-miR-6856-5p, hsa-miR-6859-5p, hsa-miR-6867-5p, hsa-miR-6870-5p, hsa-miR-6873-3p, hsa-miR-6878-3p, hsa-miR-6883-5p, hsa-miR-6884-5p, hsa-miR-6891-5p, hsa-miR-6892-3p, hsa-miR-6893-5p, hsa-miR-6894-5p, hsa-miR-6895-3p, hsa-miR-7106-5p, hsa-miR-7107-3p, hsa-miR-7110-3p, hsa-miR-7111-5p, hsa-miR-7152-5p, hsa-miR-7160-5p, hsa-miR-7162-3p,
hsa-miR-7854-3p, hsa-miR-7977, hsa-miR-8053, hsa-miR-8060, hsa-miR-8068, hsa-miR-8069, hsa-miR-877-3p, hsa-miR-887-5p, hsa-miR-890, hsa-miR-9-3p, hsa-miR-9-5p, hsa-miR-92b-3p, hsa-miR-940, hsa-miR-98-3p, hsa-miR-98-5p

microRNA set: filopodium membrane (GO:0031527)
